# PERK (eukaryotic translation initiation factor 2 alpha kinase 3)

Organism: Homo sapiens
Source: KEA3, The Kinase Library library
Content: substrates predicted from peptide-array kinase motifs

Predicted substrates (810):
RIF1, BCR, ZMYND8, THOC5, MAPK12, XRCC1, RASGRP3, MYBPC1, CDC50A, APBB1IP, IGF1R, INF2, SRSF9, CPAP, SHOC2, NUP107, PDE4DIP, PXDN, PIKFYVE, MAPK10, SACK1H, CBL, KCNQ1, H4C8, RPL18,
HMGB1, PRRC2A, PPIAL4E, LATS1, IRAG2, LEMD3, ADSL, SAFB2, MYH7, SNX18, MIER3, PPIA, EPN1, SHC1, NPAT, CRACD, SPAG9, MYO5B, SNUPN, MAP3K5, AFAP1L1, RECQL, MTA3, CDK11B, WDHD1,
PKP4, HIPK2, GRAMD2B, DCAF5, ZEB2, HSPB7, TTN, BUD13, CLMN, CNPY4, HSD17B13, CSNK1D, GPRC5A, ETS2, AZI2, MYLK, PBRM1, EPRS1, STARD10, CERT1, PPIAL4C, RAB10, YIPF5, FRK, FTSJ3,
SPATS2L, BANK1, UBXN7, PARD3B, SRRM2, PRKAA1, NAXD, SUB1, FOXO3, AGMO, ZC3H18, CIRBP, ANTXR1, CDK11A, MAPK8, HCLS1, ING5, VPS50, RAVER1, HJURP, BSN, MCRS1, RBMXL1, PINK1, ARHGAP24,
MECP2, TCF3, STK17B, AKAP5, TICRR, NCAPH2, MATR3, PKP2, EXOC4, DKC1, TEPSIN, RPS28, TLN1, NEDD4, CAMSAP1, OTUD5, MACROH2A2, KIF21A, YES1, ZC3HC1, NES, GPATCH2L, TBC1D23, HSPA8, VDAC1,
ACBD5, ERCC6L, PRDM16, STK38L, C2CD5, RPS14, EEA1, H4C5, RANBP10, GIT1, PHF3, UBTF, TCF4, PRMT8, AMPD2, PQBP1, LYN, PYGM, ICE1, RPL26, RIN1, NDE1, DNAJB12, LMO7, LUC7L2,
HSPA4, CNTROB, TJP1, CYLD, IGFBP2, VTN, PALM2AKAP2, TUBB4B, DACH1, SRSF4, LSG1, CREB1, CELF1, PDLIM2, FPR1, POGZ, MAP3K2, CAD, LRRFIP2, CDCA2, MAP4K3, NFKB1, PML, CHD3, DPYSL2,
PPP1R12A, SRSF5, VDAC2, SH3PXD2A, MACF1, BACE1, CD5, CHD1L, RBM14, UTP15, SFSWAP, STK38, LASP1, PIGR, ROCK2, CETN2, DGKG, PRP4K, NCAPH, AHNAK, KAT7, SCAF1, RANBP9, YAF2, NEBL,
BCL7B, RSRC2, TNS1, ARVCF, RASIP1, PPIP5K2, CASS4, KCTD12, SMARCAD1, ZNF407, SRSF7, SIPA1L1, PRKD2, NKTR, KIF20A, RPS9, TICAM1, TRIOBP, SYNRG, SEPHS1, H4C11, ZNF79, FERMT2, ZBTB7B, H4C4,
GRB2, SUN2, PRRC2C, STX4, TMF1, SELPLG, OLR1, RACGAP1, DLG5, PEX1, GORAB, HSPB2, NPM3, H4C1, CD300A, ABRAXAS1, GIMAP8, CDK13, NASP, DOT1L, IDH1, FASN, LIN37, SNAP25, ANLN,
BRD9, PPIAL4D, CYTH3, BAZ1B, LUC7L, MIGA2, DNPH1, ATRIP, CRK, MCM7, PRPS1, SUPT5H, NUDT5, ORAI1, SLAIN2, CDCA5, BAG2, TOP2B, MYCT1, RPS11, DEF6, SLC12A7, DSG2, KCNMB4, RET,
CNOT12, STAMBPL1, KLC2, ATM, LRRFIP1, H2AC11, MLLT3, SIAH1, PIEZO2, COPS8, PNP, MYH2, MYOF, TGM1, MAP1LC3B, HLTF, SEC62, CD7, STEAP1, MLPH, CCDC85C, JAKMIP1, ESD, POLH, GTPBP1,
HOXC10, MAP3K7, RILPL1, MAP1S, TBCB, LMNB1, PPP4R3A, CCDC6, INTS12, MYO10, LTV1, ETHE1, CRKL, BIVM-ERCC5, KNL1, SNAI1, PRKD3, SFPQ, TANC1, SART1, TRIP6, KMT2A, CAVIN1, ABCA8, ITGB3,
KDM3B, COL1A1, TMEM169, ODF2, BCLAF1, HAUS6, H4C6, TXNDC17, OCLN, GIGYF1, SCEL, STK4, POM121, NFE2L2, H2AC17, CDC16, YTHDF2, NCAPG, PIK3R6, PTGDR2, RAD21, CENPI, EPS8, TUBA3C, NUP35,
MYH4, PATJ, PIK3R4, DDX50, KAT8, BAG3, AEBP2, GTF3C2, KCNK3, MYH6, AP2M1, PHAX, NAA30, ANAPC5, TGM2, CEP128, OXR1, AP1M2, SAFB, AKAP1, NEK7, CHD9, HPS5, NOTCH4, MED1,
ERCC5, AQP8, ATP2A1, VAV2, RETREG3, BTBD9, ABLIM3, SKAP2, SEMA4F, EFR3A, NOP2, STK26, CNOT3, HNRNPA0, HCK, PRM1, ITPRID2, VAMP8, SLU7, EIF4E, TUBA1A, MYO9B, MINK1, CAV2, RSRC1,
ILF3, DMTN, FXYD1, FAM169A, POLR2E, NUDC, HEXIM1, CDC25A, TGFBR1, MAPT, INSIG2, MYH3, EIF4B, MISP3, TMPO, DOCK10, SIX5, PITPNM1, LTB4R, TOR4A, BRCA1, NDFIP2, DCBLD2, API5, RBMX,
TUFM, LMBRD2, PPIL4, TRAT1, BCKDHA, C2CD2L, FRMD8, ARHGEF18, LOC102724159, IRS4, ATP2B4, ANXA6, ZBTB3, CCAR2, SERBP1, ZC3HAV1, SON, MTMR3, PRRC2B, BCL11B, PSEN1, STAB2, SCN1A, NUP85, CALCOCO2,
CENPF, PLEC, RPS6, PTK2, LRCH2, TNRC18, MAP1B, ACIN1, TASOR2, DBN1, DYNC1H1, BRD3, HNRNPA1L2, PCNT, RANBP2, COPB1, TUBB, WAC, RBM8A, TRAFD1, MC4R, CEP131, VPS35L, SMTN, PLEKHA5,
CHD6, CACNA1C, OGG1, PLEKHG1, IBTK, EIF2S1, EHBP1, MIS18A, PPP1R18, H2AC15, SPATA2L, SMAD2, HOMER3, ITGB5, TAF15, TUBB4A, TP53BP1, TUBA3E, RSF1, MAPK11, LATS2, ITGB1BP1, DLGAP1, MYO3A, SPDEF,
PRKAB2, CEP350, HSP90AA1, TRA2B, CDH1, CENPC, EIF3A, CLINT1, MSH6, ATP7A, ARPP21, DUT, GMPS, KCNAB2, SUDS3, PARD6B, LCK, SYNM, RGPD3, LMOD2, TUBA3D, RBBP8, CTNNB1, STX7, BUD23,
SV2A, TNIK, GDPD3, GAPDH, TNS3, ATP2A2, BTK, PDXDC1, CPS1, TCP1, MRE11, NOP56, TBC1D5, NOP14, PHKA1, ATRX, CDC42SE2, RPP38, CASP3, VRK2, CHEK2, SLC38A2, RUBCN, PPP1R8, DTD1,
MYH9, CEP164, RPP25, BRD7, BEGAIN, HNRNPA1, SLC45A4, BRD2, PHF14, INSIG1, ABCC9, SDCBP, SLC39A10, SLC6A15, G6PD, ANXA5, IRF3, QSER1, ACTN1, CREM, H4C13, SCD5, FBXW2, IDH2, NEK6,
CYP3A4, ARPC1B, CASKIN2, DDB1, BEND3, CYTIP, SRC, TJP2, PEAK1, PPP1R35, SMARCD3, C3AR1, RCN2, ABR, MICAL3, ZZEF1, CLGN, MYBBP1A, ZNF106, ARHGEF2, HSP90AB1, ZDHHC5, PACSIN3, ALYREF, DEPDC5,
GEMIN8, H4C12, KIF14, SHROOM2, NEK8, PFKFB3, RPRD2, DSTYK, RRP1B, SAP30BP, CTTN, KNTC1, DDX17, PACSIN2, PPP2R1A, DVL3, MDC1, PIK3R1, NFIC, PLK1, H4C14, PDIA4, NEDD1, AP1M1, ANTXR2,
UBR4, FAM133B, KBTBD11, MAPK14, ATF2, TRAF7, SRGAP2, CEP170B, PHLDB2, UBAP2L, FARP1, TUBA1C, CDC42BPA, TUBB2B, TERF1, PPP6R3, TLK2, TMEM41B, STX6, MEAK7, MAD1L1, RAB3GAP1, FUS, HNRNPK, MCM2,
EEF1B2, KIF23, RPL26L1, ECT2, TGFB1I1, NECTIN4, MTDH, MET, MAP3K20, PKN2, DIP2B, FKBP15, TRMT10C, UHRF1, BARD1, PXYLP1, OBSCN, HDAC7, FYN, SNAP23, EFTUD2, SMN1, BOD1L1, PTPN13, HSP90B1,
MYH1, MFF, FGG, ILK, PDCD5, CWF19L2, CALD1, HSPB1, REPS1, PWP1, SPN, PWP2, ARMCX3, EEPD1, SNIP1, PDS5B, PPFIBP1, ZNF646, AKAP13, P2RY14, CYBB, DDX39A, DYRK2, CCT3, PRICKLE1,
ERCC6L2, MAPK9, S1PR1, RACK1, SMIM1, GYPC, ARHGAP11A, POM121C, SNRK, SGO1, PCNX1, NOL12, APC, SLC16A6, SLC4A1, ESF1, JMJD1C, PPIG, DPM1, DCAF6, GON4L, DCK, ARFIP2, CHD1, KCNJ12,
SMARCC2, NDRG1, MTCL2, MAP4, MUC21, COPG1, UFD1, LMNA, CAPN1, LMBR1, PPIAL4F, RLIM, H2AC13, MAGI3, RHBDF2, SF3B1, H4C3, ARHGDIA, ADD1, PIK3R2, ENO1, SEC16A, NUDT9, PTPRF, SMN2,
STAG2, PRKD1, UBE3A, TMEM201, TXNL1, AIP, RBPJ, ARL6IP6, MZT2B, HNRNPL, ZNF768, EZR, TTK, PPHLN1, KSR1, MAPK13, FAM219A, SRSF2, UBE2E1, ALDOA, TBX3, PDCD11, HOXC4, ZNF513, KCNQ5,
H4C2, PTPN22, H4C15, UBE2Z, H2AC16, ARHGEF5, MOB3A, BPTF, MIA2, LSR, DYNC2I1, DSP, ATP2A3, IRS2, ERC1, ZNF22, TRIM28, CDK12, MYBPC2, TARDBP, ATP2B1, CRAMP1, MYO18A, SPEN, LIMCH1,
VPS13B, CAST, CDK16, MPZ, ZRANB2, WBP1L, H4C9, TUBA1B, CD226, ATXN2L
